Organism: Xenopus laevis
Source: Xenbase phenotype annotations

Genes whose perturbation gives this phenotype (2):
- myod1.S (myogenic differentiation 1 S homeolog): morpholino injection PMID:22954963
- myod1.L (myogenic differentiation 1 L homeolog): morpholino injection PMID:22954963

Phenotype: abnormally anteriorly mislocalised somite
Abnormal(ly) mislocalised anteriorly of somite (Temporary definition).
Identifier: XPO:0115345
